Nr3c1 (nuclear receptor subfamily 3, group C, member 1)
Rattus norvegicus, ChIP-Atlas target genes

Method: ChIP-seq peaks within 1 kb of the transcription start site, averaged over public experiments; at most 1,000 genes are listed

Genes ranked by mean peak score (1000):
Slc35c2, Pmm1, Phyhd1, Nfkbia, LOC499584, Ciart, Slc10a6, Klf15, Ndrg2, Plgrkt, Setd2, Spred1, Sult1a1, Ifrd1, Klf2, Zfat, Tnrc18, Fam168a, Mtdh, Rtn3, Per1, Slc25a4, Tmem167b, Zmynd8, Spice1,
Ccng1, Impa1, Fzd4, Mafk, Tbce, Fam117b, Mrgbp, Rimbp2, Rpl27, Map3k6, Mt2, Napb, Gria1, Tns2, Agfg2, Itgb8, Tmem185b, Prkcsh, Odad3, Cdc37l1, Tekt4, Tssk6, Chka, Fbxo28, Tmbim1,
Gpt2, Negr1, Arln, Txnip, Rnf10, Adamts10, Lrrc73, Castor2, Paqr9, Acot11, Rtkn, Psma6, Sbf2, Foxj3, Pgap2, Nup98, Hspa14, Cdnf, Gjb6, Cipc, Fam107a, Lrig2, Psat1, Pou3f3, Shank1,
Cryab, Got1, Sdad1, Mbp, Clic4, Serpine1, Git1, Fyn, Ubr4, Suco, Arrdc1, Zc3h8, Maff, Kcnq2, Sfxn3, Itpr2, Trim54, Arpc5l, Yeats4, Orm1, Timm13, Abhd16a, Gpr85, Tent5c, Rps29,
Cacna1c, Tiparp, Cacng6, F3, Slc3a2, Fam13a, Calm2, Grb2, Pnpla2, As3mt, Adnp, C13h2orf76, Dbi, Vps26c, Aldh5a1, Celf2, Gabra2, Eid3, Pcdhgc3, Acsbg2, Mlc1, Ankrd1, Aldoc, Stk25, Mycbp,
Vezf1, Dipk1a, St3gal5, Ptprf, Ggnbp2, Taok2, Eloa2l, Clns1a, Sox5, Popdc2, Ing2, Tmod2, Pdzrn3, Dus1l, Gmpr, Aadat, Zfp951, Sspn, Fam53a, Atxn2l, Gabrb1, Btd, Mlf2, Cyp4v3, Nle1,
Dusp6, Siah3, Usp13, Kcnh2, Arsl, Notch4, Lcat, Dcun1d4, Isyna1, Phf20, Filip1, Dpp8, Tpt1, Lcn2, Arhgap24, Sptb, Tnfrsf17, Adra2c, Bhlhe40, Rfx3, Atg4c, Gpr146, Gstt1, Mob4, Fkbp3,
Tspyl2, Prdm8, Mdga1, Man1a2, Selenoi, Siah2, Mt1a, Fchsd1, Fkbp5, Nfx1, Camk2a, Bdh1, Ube2d2, Pus10, Pex13, Sgk1, C2h4orf46, Etfdh, Ubr2, Cblb, Bcl6, Slitrk3, Axl, Shpk, Ctns,
Il6r, Grk5, Cyp1b1, B3galnt2, Itpr3, Dtx3, Zcchc4, Ldb2, Srgn, Magi2, Imp3, Matr3, Cdk5, Irf2bpl, Abhd14b, Irak2, Mecom, Gmfb, Brinp2, Atp2a2, Cox20, Krtap10-10l1, Krtap10l1, Pnmt, Pigy,
Fcgr2a, Rnf7, Foxk2, Bdnf, Mtus1, Rfc4, Nsrp1, LOC257642, Plekha1, Dclre1b, Ap4b1, Ppp1r12b, Gdf11, Wbp1l, Limd2, Megf6, Ccdc40, Trpm4, Eif3c, Eif4ebp1, Cycs, Crybb1, Inhbb, Homer3, Prpf38b,
Lgi3, Tram1l1, Nlgn2, Gria4, Kmt5b, Psma1, Klf9, Mrps18c, Helq, Ctsh, Notch2, Hcn1, Zfp24, Med15, Esam, Ttll13, Foxg1, Sec11a, Nudt9, Senp6, Polr3g, Mblac2, Map2k1, Nrl, Trip10,
Nxpe3, Med30, Camta1, Lrrc10, RT1-CE14, Nadk, Marchf6, Sapcd1, Colq, Riok3, Rpl37a, Omg, Rprml, Scnn1a, C3h11orf91, Rgs3, Hrc, Cxcl14, Tprg1l, Ubn2, Prkab1, Dctn4, Cdk2, Hist1h2bg, Adck2,
Mfsd1, Grik5, Wsb2, Cltc, Prokr2, Hnrnpul2, Dnajb5, Tacc1, Jun, Isy1, Rad52, Mtmr11, Lhpp, Gap43, Acads, Podxl2, Ddx18, Gne, Stat2, Magohb, Tspan11, Calm3, Rras, Rraga, Prmt8,
Celf4, Ppp4r3b, Setd7, Eif4enif1, Dcaf12l1, Zbed3, Tpk1, Thop1, Ranbp2, Per2, Man2c1, Sack1d, Llgl1, Zmat4, Proser1, Aamdc, Tob2, S100a6, Gphn, Fdps, Slc39a13, Pcbp4, Lect2, Htr1b, Mettl25,
Gpr157, Ccdc59, Sft2d3, Mylk, Ube2b, Agl, Rragd, Pcbp3, Ybx1, Rpl31, Ptprs, Mob2, Amz2, Tubb4a, Plod2, Dusp1, Eno2, Cfap20, Crppa, Cimap1c, Fra10ac1, Uspl1, Lingo3, Dsg4, Plpp6,
Fitm2, Ulk2, Sf3b1, P4ha1, Calm1, Cntnap1, Ccr10, Lims1, Kat7, Ctnnd1, Tf, Ddx5, Cep95, Slf2, Prrt4, Phf12, Sdcbp2, Lca5l, Cdpf1, Commd4, Rab10, Ppp1r15a, Kif3b, Mapk10, Klhl5,
Kansl3, Atat1, Parvb, Slc5a6, Kdm3a, Atraid, Tnrc6a, Nfe2l2, Fam110b, Slc7a1, Cdk10, Nus1, Hemk2, Cbfb, Slc1a2, Ipo7, Ica1, Zfp3, Stat3, Chordc1, Mypn, C1qb, Tead3, Rnf14, Mtf2,
Mpp1, Rnf31, Psme2, Tubgcp5, Cmtr2, Rtn4, Sipa1, Cplx2, Ube2d3, Ttc9c, Serf2, Srsf10, Slc36a4, Hexa, Dgki, Stag1, Wbp4, P2ry1, Zfp608, Ythdf2, Trmo, Ube3a, Meis2, Chmp7, Btg2,
Virma, Rps6ka5, Gmps, Egln2, Ddx10, Ankrd6, Srd5a3, Herpud2, Ppm1l, Ezh2, Tmem183a, Coa7, Clic2, Cldn11, Romo1, Nfs1, Napa, Csnk1d, Cdkn2aip, Zfp398, Wdr77, Rab23, Galc, Atp5pb, Aco1,
Septin7, Rexo4, Ppp6r1, Esyt2, Vdac2, Tmem17, Pmpcb, Ptges2, Cinp, Rab12, Dynll2, Arih2, Nup54, Eif4b, Wtap, Erf, Tmtc3, Proser3, Prkcb, Ppp1r3c, Pafah1b2, Hspb6, Eps15l1, Cttnbp2nl, Cep290,
Tor1aip1, Sult5a1, Otud7b, Fbxo7, Cul2, Atp4a, Smim8, Preb, Serpinb6b, Sdf4, Caap1, B3galt6, Abhd1, Pnpla7, Mrpl41, Id3, Gabpb1, Phyh, Slc39a8, Chst1, Mdp1, Brpf1, Ythdf3, Asphd2, Tdrd3,
Fam219b, Dynll1, Glrx3, Fgf1, Armc8, Apobec4, Tsen15, Ncam1, Mrps15, Polr1d, Lnx2, Hspa8, Tbpl1, Reps1, Gria3, Derl1, Clcn3, Ccl20, Nuak1, Ccdc148, Ndst1, Htr2b, Cdv3, Atxn7l3b, Pnkd,
Lamtor1, Ctdp1, Mpnd, Dusp10, Usp1, Immt, Srxn1, Ncbp2, Id2, Stam2, Trak2, Stradb, Sirpb3, Ddx46, Cacna1b, Anapc5, Rac1, Polr3b, Limch1, Ddx50, Usp14, Tifa, Prpf19, Fstl3, Zbtb43,
Usp3, Mpv17l2, Ganab, Ube2q1, Stk3, Chmp3, Vac14, Tmem209, Ssmem1, Cntnap5c, Ubb, Gria2, Ddhd2, Ctbp2, Psmd3, Ankrd40, Zc3h6, Usp53, Sptbn1, Prkab2, Napsa, Hsp90ab1, Atrn, Adam10, Zbtb40,
Rab33b, Col11a2, Eif4a2, Dcaf8, Tbck, Sparc, Nck1, Mtmr2, Aimp1, Synj2, Rwdd1, Rps11, Nipa2, C1qa, Dpf2, Pde9a, Eif3m, Txnl4a, Thnsl2, Naa12, Pde7b, Nuf2, Fam133b, Ddt, Thoc1,
Shisa4, Pyurf, Ptprz1, G3bp2, Dpy19l4, Slc26a8, Rpl32, Mapk14, Card10, Tvp23a, Rsad1, Rpl17, Ptdss1, Myl12b, Mterf3, Il4r, Dnajc11, Ccdc91, Zfp511, Rabl6, Zfp709l1, Smndc1, Sbds, RT1-CE4, Parp12,
Bambi, Rcc1l, Nup153, H1f0, Dguok, Sox8, Hnrnpd, Crot, Cct4, Ttbk2, Snrnp70, Selenot, Mdm2, Hspb2, Hacd3, Elmod2, Zfp518a, Pam, Ncbp3, Fbxo33, Cpt2, Actl6a, Zmym6, Ywhae, Trrap,
Scarb2, Denr, Sucla2, Trdmt1, Stx16, Pdcd6ip, Letmd1, Klhl7, Tecrl, Dnajb9, Ddx20, Zfp830, Zfp667, Tbc1d5, Ndufaf5, Mef2a, Esf1, Cct6b, Tlk2, Slf1, Slc33a1, Paqr3, Ntrk2, Zfp105, Pyroxd1,
Pggt1b, Mrps30, Golph3, Arl8b, Sf3b2, Map2k5, Hipk3, Gpsm1, Wrnip1, Top2b, Tbc1d14, Sipa1l1, Hdgfl3, Pard3, Ndufab1, Cul1, Ccn2, Thra, Sumf1, Rai14, Orc5, Mtrr, Fastkd3, Ddit4, Wdr24,
Plec, Pex11b, Mapk1, Golga1, Echdc1, Dcaf10, Ankle2, Rimoc1, Maip1, Erap1, Sacm1l, Ppp3r1, Pnn, Czib, Ccdc107, Atp5f1a, Agr2, Yipf6, Tra2b, Scaf8, Morf4l1, Nid2-ps16, Fam204a, Smarce1, Rnmt,
Med9, Mims1, Atf4, Ank3, Zmpste24, Zfp638, Slc30a10, Rbm27, P3h4, Fkbp10, Snrpa1, Numa1, H2ax, F2rl1, Exoc6b, Efcab14, Zfp346, Tmem68, Tm9sf1, Tgs1, Smarcc1, Mrpl44, Gpr137c, Eif3b, Cav1,
Apbb3, Amotl2, Ylpm1, Spg11, Phf5a, Pafah1b1, Nr1d2, Dync1li2, Dnaja4, Des, Atl2, Arl5a, Aco2, Vps26b, Vps13b, Thrap3, Sec61a2, Ncapd3, Dhx16, Coq7, Ccni, Sdcbp, Prkar2b, Nox3, Fip1l1,
Tmx1, Slc25a46, Rsph3, Phkb, Klhl9, Itfg1, Heatr6, Golga3, Eef1akmt2, Chrac1, Rnpc3, Kdm5a, Hdhd2, Ewsr1, Btrc, Tmem140, Pim3, Itgb1, Fh, Dvl3, Osbpl8, E2f6, Cox5a, Coa8, Bag5,
Atp5mc2, Hcfc2, Eif4h, Tsnax, Pigc, Ldlrap1, Atosb, Hycc1, Dnaaf2, Cep83, Cdc42se2, Bms1, Utp3, Ssc5d, Acadl, Actl11, Ttc39d, Srsf7, Hagh, Fahd1, Cp, Zfp74, Polr1f, Pkia, Nfatc2ip,
Klhl24, Faf1, Dhx9, Arf1, Pih1d2, Pde8a, Nkapd1, Mrto4, Lnpep, Fnbp1l, Emc1, Tmem42, Senp2, Samm50, Rmdn3, Opa1, C11h3orf38, Ide, Hp1bp3, Zfp91, Ube2l3, Rexo1, Rb1cc1, Raf1, Ppp4r3a,
Mib1, Cops5, Cflar, Ambra1, Abl2, Zdhhc13, Slc35b1, Rnf8, Nsmce4a, Ncln, Aasdhppt, Zfp746, Zbtb11, Wac, Scyl3, Fndc7, Fgfr3, Eid1, Cpsf1, Cnn3, Atp1a1, Ak3, Wwox, Txlnb, Snapc2,
Rfx6, Rdh14, Nek9, Nat8f1, Tmem65, Sos2, Nsfl1c, Bdp1, Zc3h12c, Tcf12, Smarcad1, Caprin1, Terf1, Rplp1, Rfx7, Mios, Itgb1bp1, Gsto2, Cyc1, Cwc27, Cpsf3, Cd63, Ccz1, Dnaaf19, Arl4a,
U2af1, Tada2b, Smu1, Mto1, Marchf5, Ist1, Eif5a, Cpd, Cfap298, Uqcrfs1, Tmx4, Rfk, Mkln1, Atl3, Ubxn7, Rpn2, Psmg2, Cyp46a1, Cep76, Arhgap26, Ppm1b, P2rx5, Ncoa5, Cct6a, Smad7,
Rnh1, Nfix, Idh3a, H4c14, Zmym4, Zfp423, Smc5, Parl, Nr2c1, Nfat5, H3c15, Hdgf, Eif1b, Cnot10, Tsn, Tmem33, Tgfbr3, Secisbp2, Ints10, Grina, Dhx30, Cnot8, Atp13a2, Adap2, Abhd14a,
Zdhhc7, Rnf6, Rgs14, Rad54l2, Prdx1, Ndufa10, H2bc14, Dlst, Cyp51, Bnip2, Tmem260, Skp1, Ripk1, Pip5k1c, P4hb, Leo1, Jph1, Cavin3, Prkar1a, Kmo, Depp1, Znrf2, Vti1b, Spry1, Map7d1
